# androgen binding

Organism: Canis lupus familiaris
Source: Gene Ontology annotations
Aspect: molecular function
Evidence codes: IBA biological aspect of ancestor; ISS sequence or structural similarity

Binding to an androgen, a male sex hormone.

Genes annotated directly (2):
- AR (androgen receptor): enables, ISS
- SHBG (sex hormone binding globulin): enables, IBA

Identifier: GO:0005497
Parent terms: is a hormone binding
